GO term: (4S)-4-hydroxy-2-oxoglutarate aldolase activity
Species: Escherichia coli K-12
Database: Gene Ontology annotations
Description: Catalysis of the reaction:(4S)-4-hydroxy-2-oxoglutarate = pyruvate + glyoxylate. Specific for the (4S) enantiomer of 4-hydroxy-2-oxoglutarate.
Identifier: GO:0106009
Parent terms: is a oxo-acid-lyase activity
Aspect: molecular function
Evidence codes: EXP inferred from experiment; IBA biological aspect of ancestor; IDA direct assay; IEA electronic annotation

Genes annotated directly (1):
- eda (KHG/KDPG aldolase): enables, EXP PMID:1098660; IDA PMID:4560498; IEA; IBA
